microRNA set: CBX8
Species: Homo sapiens
Database: miEAA, NPInter mature

microRNAs (2):
- hsa-miR-519a-3p
- hsa-miR-618
